# Myoma

Organism: Homo sapiens
Source: Enrichr library DisGeNET
Set type: genes associated with a disease
Resource: https://www.disgenet.org

Genes (17):
FGF7, ESR2, CAV1, PGR, VEGFA, ESR1, HOXA10, LEP, TERT, LEPR, FGF2, ENG, CD6, XRCC4, PDGFA, HMGA2, HOXA11
